# Orofaciodigital syndrome 3

Organism: Homo sapiens
Source: Enrichr library Rare Diseases AutoRIF Gene Lists
Set type: genes associated with a disease
Resource: https://amp.pharm.mssm.edu/geneshot/

Genes (40):
APC, ARL13B, B9D1, BCR, C2, C2CD3, CCP110, CDKL1, CDKL2, CDKL3, CEP290, CHAT, COIL, CPAP, CPLANE1, DDX59, FRY, GAL, IFT38, IFT88, INPP5E, KIAA0753, LAT, MKS1, OFD1,
PKD2, PKHD1, RP1, RPGR, RPGRIP1, RPGRIP1L, SELL, STAR, TCTN3, TMEM138, TMEM17, TMEM216, TMEM231, TRIO, TRPM2
